path curvature variant WBPhenotype:0002335
Caenorhabditis elegans, WormEnrichr library Phenotypes WormBase 2018

Set type: genes associated with a phenotype

Genes (57):
21ur-11728, 21ur-13027, acr-6, C27H5.10, C27H5.9, cat-2, daf-7, del-9, egl-1, egl-12, egl-21, egl-23, egl-47, egl-8, ets-10, flp-3, gar-2, goa-1, gon-2, gpa-10, gpa-12, gpa-5, ins-2, ins-22, ins-3,
ins-30, ins-31, ins-35, M01A10.7, nlp-18, nlp-2, nlp-8, ocr-4, odr-3, pdl-1, pkc-1, snf-6, sng-1, T01B6.1, T10A3.2, T10A3.5, tom-1, tph-1, trpa-1, unc-1, unc-10, unc-103, unc-2, unc-26, unc-32,
unc-7, unc-77, unc-86, unc-9, W07E11.1, ZK1290.18, zyg-9
